Severe congenital neutropenia autosomal dominant
Homo sapiens, Enrichr library Rare Diseases AutoRIF ARCHS4 Predictions

Set type: genes associated with a disease
Resource: https://amp.pharm.mssm.edu/geneshot/

Genes (200):
RARA, TRAPPC14, CYTH4, FURIN, NCF1, SIGLEC9, LRCH4, SMAP2, STK40, FGR, SECTM1, MCL1, DNM2, EVI2B, ZYX, ITGAX, LAPTM5, MYO9B, GRK6, PACSIN2, SLC6A6, EHBP1L1, NFAM1, MYH9, LILRB2,
NRROS, TREM1, OGFR, PLEKHO2, TGFB1, TAGLN2, RAB5C, ADAR, NCF2, ARRB2, RELB, ZDHHC18, PYGL, SIGLEC5, EML3, CYTH1, SUN2, RIN3, WAS, RASSF5, RXRA, TRIM25, IGF2R, PTPN6, STX11,
PPP1R18, SH3BP1, ARHGEF2, LITAF, ADGRG3, PBX2, TNFRSF1B, EFHD2, CTSS, GBP2, PRMT2IP, HLA-E, NCF1B, ACSL1, MGAT1, ADAM8, ABCA7, GPSM3, TLR4, COTL1, TNIP1, MAP3K11, MAN2B1, NFKB2, STXBP2,
GAK, WDR1, PXN, ARHGEF1, MAPKAPK2, HLA-B, RNF149, LASP1, PPP6R1, LILRB3, TLN1, CORO1A, SHKBP1, KLF13, LGALS9, NOD2, BCL3, LRP10, MAP2K3, THEMIS2, GRN, PTAFR, PIK3R5, MYO1G, PARVG,
TNFRSF1A, APOBR, SPI1, NLRC5, GNAI2, PRKCD, FPR1, CHST15, TNFRSF14, ATG16L2, ADGRE5, RPS6KA1, UNC13D, CYBA, CHPF2, CTDSP1, DENND3, CFP, ARAP1, PLCB2, ZDHHC5, KHNYN, ALOX5, OSCAR, IL6R,
C5AR1, PARP10, TLR2, P2RY13, TEP1, XPO6, TCIRG1, CHST11, ARHGAP30, PILRA, ELL, RELT, TAP1, CSK, RHOG, ARHGAP27, ISY1-RAB43, NCF4, SIPA1, MYO1F, IL17RA, ABTB1, VASP, FLII, LYN,
FMNL1, STAT5B, SBNO2, FBRS, ELF4, UPF1, TBC1D2B, DCAF15, NCKAP1L, NADK, CRTC2, HLA-A, MSN, PIK3CD, AP5B1, TRAPPC10, DHX34, UNC93B1, ANAPC2, NBEAL2, APBB1IP, LCP1, GRK2, TMEM127, MAP3K3,
LRRC25, HCLS1, VSIR, STAT6, RAB35, R3HDM4, CEBPB, IMPDH1, TNFRSF10C, AQP9, DOK3, ARHGAP4, NUCB1, ARHGAP45, DOCK2, TFE3, GMIP, TLR8, HCK, CSF2RB, ANXA11, WDR81, WIPF1, CEACAM3, TYK2
